Organism: Homo sapiens
Source: DisGeNET, curated associations
Class: Disease or Syndrome

Associated genes (23):
- BDKRB1 (bradykinin receptor B1): score 0.30; CTD; 1 papers
- BDKRB2 (bradykinin receptor B2): score 0.30; CTD; 1 papers
- CNR1 (cannabinoid receptor 1): score 0.30; CTD; 1 papers
- GRM1 (glutamate metabotropic receptor 1): score 0.30; CTD; 1 papers
- GRM2 (glutamate metabotropic receptor 2): score 0.30; CTD; 1 papers
- GRM3 (glutamate metabotropic receptor 3): score 0.30; CTD; 1 papers
- GRM4 (glutamate metabotropic receptor 4): score 0.30; CTD; 1 papers
- GRM5 (glutamate metabotropic receptor 5): score 0.30; CTD; 1 papers
- KCNC4 (potassium voltage-gated channel subfamily C member 4): score 0.30; CTD; 1 papers
- KDR (kinase insert domain receptor): score 0.30; CTD; 1 papers
- MT-CO3 (mitochondrially encoded cytochrome c oxidase III): score 0.30; CTD; 1 papers
- NPY (neuropeptide Y): score 0.30; CTD; 1 papers
- NPY2R (neuropeptide Y receptor Y2): score 0.30; CTD; 1 papers
- P2RX4 (purinergic receptor P2X 4): score 0.30; CTD; 1 papers
- P2RX7 (purinergic receptor P2X 7): score 0.30; CTD; 2 papers
- SLC1A1 (solute carrier family 1 member 1): score 0.30; CTD; 1 papers
- SLC12A2 (solute carrier family 12 member 2): score 0.30; CTD; 1 papers
- TEK (TEK receptor tyrosine kinase): score 0.30; CTD; 1 papers
- VDR (vitamin D receptor): score 0.30; CTD; 1 papers
- VEGFA (vascular endothelial growth factor A): score 0.30; CTD; 1 papers
- TRPV1 (transient receptor potential cation channel subfamily V member 1): score 0.30; CTD; 1 papers
- SLIT2 (slit guidance ligand 2): score 0.30; CTD; 1 papers
- SLC12A5 (solute carrier family 12 member 5): score 0.30; CTD; 1 papers

Disease: Epilepsy, Benign Psychomotor, Childhood
UMLS: C0393672
